# inositol 1,4,5 trisphosphate binding (GO:0070679)

Organism: Danio rerio
Source: FishEnrichr library GO Molecular Function 2018
Set type: genes annotated to a Gene Ontology molecular function

Genes (12):
itpr1b, itpr2, itpr3, trpc1, trpc2a, trpc2b, trpc3, trpc4a, trpc4b, trpc6a, trpc6b, trpc7a
